# myoblast proliferation

Organism: Homo sapiens
Source: Gene Ontology annotations
Aspect: biological process
Evidence codes: IDA direct assay; IEA electronic annotation; ISS sequence or structural similarity

The multiplication or reproduction of myoblasts, resulting in the expansion of a myoblast cell population. A myoblast is a mononucleate cell type that, by fusion with other myoblasts, gives rise to the myotubes that eventually develop into skeletal muscle fibers.

Genes annotated directly (2):
- ATOH8 (atonal bHLH transcription factor 8): involved in, ISS; IEA
- IGF1 (insulin like growth factor 1): involved in, IDA PMID:17531227

Genes annotated directly: involved in, IEA (4):
- ABL1 (ABL proto-oncogene 1, non-receptor tyrosine kinase)
- FES (FES proto-oncogene, tyrosine kinase)
- KRAS (KRas proto-oncogene, GTPase)
- FOS (Fos proto-oncogene, AP-1 transcription factor subunit)

Identifier: GO:0051450
Parent terms: is a cell population proliferation
